# WIZ (WIZ zinc finger)

Organism: Homo sapiens
Source: ChEA3 tissue library, muscle
Content: genes co-expressed with the factor in samples of this tissue

Co-expressed genes (300):
ZDHHC8, PIK3R2, GNB2, AP2A1, ATN1, PGAP6, GRINA, CYB5R3, SDF4, RAVER1, SCAMP4, GNA12, SLC75A1, PIP5K1C, MOSPD3, ARHGDIA, ATF6B, NSMF, ZNF580, PCNX3, PSKH1, NDOR1, PCGF2, ZYX, SCARF2,
TAF6, MLLT1, GAS2L1, SAMD4B, TMEM184B, LMF2, MAPK7, SYDE1, RAB11B, ZMIZ2, CAPN1, GPR137, MARVELD1, CHST14, TNPO2, RTL8C, MAP1S, TRAF7, PPP6R1, TTYH3, SHKBP1, SGSH, GRN, AGPAT1, PTMS,
DAP, HDAC7, MGAT4B, SELENON, ARSA, BCL9L, ATP13A1, EFEMP2, FKBP8, SCAF1, SORBS3, POLR2E, UBE2I, MINK1, PLPPR2, TRAPPC14, SSH3, TMEM259, NRSN2, FBRS, ZC3H7B, SSBP4, RHBDD2, NCDN, FAAP100,
PIGQ, CSK, OTUD5, MED15, TFE3, CLSTN1, LDOC1, RUSF1, ARHGAP23, IDUA, MROH6, CLPTM1, TSC22D4, FHIP2B, SLC38A12, GNAI2, TMEM198, NADK, RING1, KDELR1, TMEM214, DVL3, CIC, PRAF2, SLC39A13,
CDIPT, CSNK1G2, SLC38A10, KLF16, SLC25A39, C1orf159, PPP1R12C, CD81, CANT1, YIPF3, CHPF, PACS1, RNF26, NUCB1, WFS1, TMEM256-PLSCR3, FBXL6, C17orf100, PPDPF, AP2A2, ATXN7L3, TPD52L2, HIRA, SUPT5H, TRAPPC1,
CLCN7, FGD1, RBCK1, LRFN4, NPDC1, STRN4, CNOT3, ZNF513, SLC25A22, SCAMP2, TBC1D9B, NCLN, MAN2B1, TGFB1I1, MED29, CTXN1, PIGT, TUBG2, PRXL2B, SLC35C1, SLC35H1, GPAA1, CHMP1A, HPS1, RANBP3,
ZNF512B, SLC10A3, CSNK1D, ARHGAP1, TMEM115, KLHL17, MGRN1, CHID1, ABHD12, ZNF598, MEN1, AP3D1, PLXNB2, RTL8B, SMPD4, SF3A2, DGCR2, MLF2, PRKCSH, SIX5, LRP10, B3GALT6, TM9SF4, MTCH1, RAB5C,
HNRNPUL2-BSCL2, SH3GL1, LRFN3, CLIP3, BBLN, FAAP20, HM13, RAB35, MED16, PLBD2, RPS6KA4, TMEM240, NAGLU, RELA, CRTC1, EEIG1, SNAPC2, RHOG, VPS9D1, NACC1, USB1, ZDHHC18, SZRD1, MGAT1, CPSF1,
RUSC1, GNB1, ABC13-48559800H2.1, TADA3, ARHGEF17, GIT1, SKI, LLGL1, CORO1B, ZNF384, PLOD3, HNRNPUL1, ENTREP3, NLGN2, REXO1, IKBKG, MED22, PLD3, CTC-281F24.5, G6PC3, PEPD, MBOAT7, UPF1, PGLS, PHF13,
REEP4, AKT1, SIRT6, MAPK3, B4GALT2, SUFU, RALY, SRM, TATDN2, TCF3, GLI4, ATXN2L, BTBD2, POFUT2, R3HDM4, FLOT2, TRIP6, SRC, PHETA1, TPP1, IP6K1, CHTF8, ERF, MTA1, SHISA5,
YKT6, GIPC1, ABCA2, LRRC14, CDK9, TMEM129, SLC52A2, BSG, RTL5, SLC9A1, PIAS3, NCSTN, U2AF2, FURIN, HMG20B, LDB1, SLC35B2, ACD, ABL1, RAI1, BAX, POLR2A, LRRC8A, GPSM1, SIRPA,
RPUSD1, DMWD, C11orf24, NME4, STARD3, GPR107, UBE2J2, SPHK2, RTL8A, FNDC10, CMTM3, AP2M1, ARHGEF1, SPATC1L, APC2, RBM42, EHD2, C8orf82, ABHD17A, CD276, SMPD1, ZNF707, B3GAT3, ATP6V0C, INPP5E
